# TO-901317

Organism: Homo sapiens
Source: Probes & Drugs

Targets (18):
- PSENEN (presenilin enhancer, gamma-secretase subunit): cellular pActivity 5.4
- NCSTN (nicastrin): cellular pActivity 5.4
- PSEN2 (presenilin 2): cellular pActivity 5.4
- NR1H4 (nuclear receptor subfamily 1 group H member 4): biochemical pActivity 5.3; cellular pActivity 5.89
- PSEN1 (presenilin 1): cellular pActivity 5.4
- APH1B (aph-1B gamma-secretase subunit): cellular pActivity 5.4
- MAPT (microtubule associated protein tau): biochemical pActivity 6.2
- NR1I2 (nuclear receptor subfamily 1 group I member 2): biochemical pActivity 7.44; cellular pActivity 7.44
- NR1H3 (nuclear receptor subfamily 1 group H member 3): agonist; biochemical pActivity 7.3; cellular pActivity 6.77
- SREBF1 (sterol regulatory element binding transcription factor 1): cellular pActivity 7.7
- RORC (RAR related orphan receptor C): inverse agonist; biochemical pActivity 7.29; cellular pActivity 6.09
- NR1H2 (nuclear receptor subfamily 1 group H member 2): agonist; biochemical pActivity 7.3; cellular pActivity 6.88
- NR1I3 (nuclear receptor subfamily 1 group I member 3): biochemical pActivity 6.19
- RORB (RAR related orphan receptor B): biochemical pActivity 5.0; cellular pActivity 5.22
- MAL32: biochemical pActivity 4.0
- RXRA (retinoid X receptor alpha): biochemical pActivity 6.64; cellular pActivity 8.76
- RORA (RAR related orphan receptor A): inverse agonist; biochemical pActivity 6.88; cellular pActivity 5.58
- APH1A (aph-1A gamma-secretase subunit): cellular pActivity 5.4
